# SP5 (Sp5 transcription factor) (part 6 of 8)

Organism: Homo sapiens
Source: GTRD 20.06
Method: at least one ChIP-seq meta-cluster of the factor in the promoter, -1000 to +100 bp from the transcription start site

Bound genes, continued:
PARP10, PARP11, PARP12, PARP14, PARP15, PARP16, PARP2, PARP3, PARP4, PARP6, PARP8, PARP9, PARPBP, PARS2, PART1, PARVA, PARVB, PARVG, PASD1, PASK, PATJ, PATL1, PATL1-DT, PATZ1, PAWR,
PAWRP1, PAX1, PAX2, PAX3, PAX6, PAX7, PAX8, PAX8-AS1, PAX9, PAXBP1, PAXBP1-AS1, PAXIP1, PAXIP1-DT, PBDC1, PBK, PBLD, PBRM1, PBX1, PBX2, PBX3, PBX4, PBXIP1, PC, PCAT18, PCAT19,
PCAT7, PCBD1, PCBD2, PCBP1, PCBP1-AS1, PCBP2, PCBP3, PCBP4, PCCA, PCCB, PCDH1, PCDH10, PCDH10-DT, PCDH12, PCDH17, PCDH18, PCDH8, PCDH9, PCDHAC1, PCDHAC2, PCDHB4, PCDHB8, PCDHGA3, PCDHGB6, PCDHGC4,
PCED1A, PCED1B, PCF11, PCGF1, PCGF2, PCGF3, PCGF3-AS1, PCGF3-AS2, PCGF5, PCGF6, PCID2, PCIF1, PCK1, PCK2, PCLAF, PCLO, PCM1, PCMT1, PCMTD1, PCMTD2, PCNA, PCNP, PCNT, PCNX1, PCNX2,
PCNX3, PCNX4, PCNX4-DT, PCOLCE, PCOLCE-AS1, PCOLCE2, PCOTH, PCP4L1, PCSK1, PCSK1N, PCSK4, PCSK5, PCSK6, PCSK7, PCSK9, PCTP, PCYOX1, PCYOX1L, PCYT1A, PCYT2, PDAP1, PDCD10, PDCD11, PDCD2, PDCD2L,
PDCD4, PDCD5, PDCD6, PDCD6IP, PDCL3, PDCL3P6, PDE11A, PDE1B, PDE1C, PDE2A, PDE3A, PDE3B, PDE4A, PDE4C, PDE4D, PDE4D-AS1, PDE4DIP, PDE4DIPP6, PDE5A, PDE6B, PDE6D, PDE7A, PDE7B, PDE7B-AS1, PDE8A,
PDE8B, PDE9A, PDF, PDGFA, PDGFA-DT, PDGFB, PDGFC, PDGFRB, PDGFRL, PDHA1, PDHB, PDHX, PDIA3, PDIA4, PDIA5, PDIA6, PDIK1L, PDK1, PDK2, PDK3, PDK4, PDLIM1, PDLIM2, PDLIM3, PDLIM4,
PDLIM5, PDLIM7, PDP1, PDP2, PDPK1, PDPN, PDPR, PDPR2P, PDRG1, PDS5A, PDS5B, PDSS1, PDSS2, PDXDC1, PDXDC2P, PDXDC2P-NPIPB14P, PDXK, PDXP, PDXP-DT, PDYN-AS1, PDZD11, PDZD2, PDZD4, PDZD7, PDZD8,
PDZK1, PDZK1IP1, PDZK1P1, PDZRN3, PDZRN4, PEA15, PEA15-AS1, PEAK1, PEAK3, PEBP1, PEBP4, PEBP4-AS1, PECAM1, PECR, PEDS1, PEDS1-UBE2V1, PEF1, PEG10, PELATON, PELI1, PELI2, PELI3, PELO, PELO-AS1, PELP1,
PELP1-DT, PEMT, PEPD, PER1, PER2, PER3, PERM1, PERP, PES1, PET100, PET117, PEX1, PEX10, PEX11A, PEX11B, PEX11G, PEX12, PEX13, PEX14, PEX16, PEX19, PEX2, PEX26, PEX3, PEX5,
PEX5L, PEX5L-AS2, PEX7, PF4, PFAS, PFDN1, PFDN2, PFDN4, PFDN5, PFDN6, PFKFB2, PFKFB3, PFKFB3-AS1, PFKFB4, PFKL, PFKM, PFKP, PFKP-DT, PFN1, PFN2, PFN4, PGAM1, PGAM1P5, PGAM5, PGAP1,
PGAP2, PGAP3, PGAP4, PGBD1, PGBD2, PGBD4, PGBD5, PGBDF, PGCKA1, PGD, PGF, PGGHG, PGK1, PGLS, PGLS-DT, PGLYRP2, PGM1, PGM2, PGM2L1, PGM3, PGM5, PGM5P2, PGP, PGPEP1, PGPEP1L,
PGR, PGRMC1, PGRMC2, PGS1, PHACTR2, PHACTR3, PHACTR4, PHAF1, PHAX, PHB1, PHB2, PHC1, PHC2, PHC3, PHETA1, PHF1, PHF10, PHF11, PHF12, PHF13, PHF14, PHF19, PHF2, PHF20, PHF20L1,
PHF21A, PHF21B, PHF23, PHF24, PHF5A, PHF6, PHF7, PHF8, PHGDH, PHIP, PHKA1, PHKA2, PHKB, PHKG2, PHLDA1, PHLDA2, PHLDA3, PHLDB1, PHLDB2, PHLDB3, PHLPP1, PHLPP2, PHOSPHO1, PHOSPHO2, PHPT1,
PHRF1, PHTF1, PHTF2, PHYH, PHYHD1, PHYHIP, PHYHIPL, PHYKPL, PI15, PI3, PI4K2A, PI4K2B, PI4KA, PI4KAP1, PI4KB, PIANP, PIAS1, PIAS2, PIAS3, PIAS4, PIBF1, PICALM, PICART1, PICK1, PICSAR,
PIDD1, PIERCE1, PIERCE2, PIEZO1, PIF1, PIGB, PIGBOS1, PIGC, PIGF, PIGG, PIGH, PIGK, PIGL, PIGM, PIGN, PIGO, PIGO-AS1, PIGP, PIGQ, PIGR, PIGS, PIGT, PIGU, PIGV, PIGW,
PIGX, PIGZ, PIH1D1, PIH1D2, PIK3AP1, PIK3C2A, PIK3C2B, PIK3C3, PIK3CA, PIK3CA-DT, PIK3CB, PIK3CD, PIK3CD-AS2, PIK3IP1, PIK3R1, PIK3R2, PIK3R3, PIK3R4, PIK3R5, PIK3R5-DT, PIK3R6, PIKFYVE, PILRA, PILRB, PIM1,
PIM2, PIM3, PIMREG, PIN1, PIN1-DT, PIN4, PINCR, PINK1, PINX1, PIP4K2A, PIP4K2B, PIP4K2C, PIP4P1, PIP4P2, PIP5K1A, PIP5K1B, PIP5K1C, PIP5KL1, PIPOX, PIR, PISD, PITHD1, PITPNA, PITPNA-AS1, PITPNB,
PITPNC1, PITPNM1, PITPNM2, PITPNM2-AS1, PITPNM3, PITRM1, PITX1, PITX1-AS1, PITX2, PITX3, PIWIL1, PIWIL2, PIWIL3, PIWIL4, PIWIL4-AS1, PJA1, PJA2, PJVK, PKD1, PKD1L2, PKD1P6, PKD2, PKDCC, PKHD1-AS1, PKHD1L1,
PKIB, PKIG, PKLR, PKM, PKMYT1, PKN1, PKN2, PKN3, PKNOX1, PKNOX2-DT, PKP1, PKP2, PKP3, PKP4, PKP4-AS1, PLA1A, PLA2G12A, PLA2G15, PLA2G1B, PLA2G2C, PLA2G2F, PLA2G4D, PLA2G4E-AS1, PLA2G6, PLA2G7,
PLA2R1, PLAAT1, PLAAT3, PLAAT4, PLAAT5, PLAC8, PLAC9P1, PLAG1, PLAG1P1, PLAGL1, PLAGL2, PLAT, PLAU, PLAUR, PLB1, PLBD2, PLCB2, PLCB3, PLCB4, PLCD1, PLCD3, PLCD4, PLCE1, PLCG1, PLCG1-AS1,
PLCH2, PLCL1, PLCL2, PLCXD1, PLCXD2, PLD1, PLD2, PLD3, PLD4, PLD5, PLD6, PLEC, PLEKHA1, PLEKHA2, PLEKHA3, PLEKHA4, PLEKHA5, PLEKHA6, PLEKHA7, PLEKHA8, PLEKHA8P1, PLEKHB1, PLEKHB2, PLEKHD1, PLEKHF1,
PLEKHF2, PLEKHG2, PLEKHG3, PLEKHG4, PLEKHG4B, PLEKHG5, PLEKHG6, PLEKHH1, PLEKHH2, PLEKHH3, PLEKHJ1, PLEKHM1, PLEKHM2, PLEKHM3, PLEKHN1, PLEKHO1, PLEKHO2, PLG, PLGRKT, PLIN2, PLIN3, PLIN5, PLK1, PLK2, PLK3,
PLK4, PLK5, PLLP, PLOD1, PLOD2, PLOD3, PLP1, PLPBP, PLPP1, PLPP2, PLPP3, PLPP4, PLPP5, PLPP6, PLPP7, PLPPR1, PLPPR2, PLPPR3, PLPPR4, PLPPR5, PLRG1, PLS1, PLS3, PLSCR1, PLSCR3,
PLSCR4, PLTP, PLXDC1, PLXDC2, PLXNA2, PLXNA3, PLXNA4, PLXNB1, PLXNB2, PLXNB3, PLXNC1, PLXND1, PM20D1, PM20D2, PMEL, PMEPA1, PMF1, PMF1-BGLAP, PMFBP1, PML, PMM1, PMP22, PMPCA, PMPCB, PMS1,
PMS2, PMS2P3, PMS2P4, PMS2P7, PMVK, PNCK, PNKD, PNKP, PNLIPRP2, PNMA1, PNMA8A, PNN, PNO1, PNP, PNPLA1, PNPLA2, PNPLA3, PNPLA5, PNPLA6, PNPLA7, PNPLA8, PNPT1, PNRC1, PNRC1-DT, PNRC2,
POC1A, POC5, PODNL1, PODXL, POFUT1, POFUT2, POFUT3, POFUT4, POGK, POGLUT1, POGLUT2, POGLUT3, POGZ, POLA1, POLA2, POLB, POLD1, POLD2, POLD3, POLD4, POLDIP2, POLDIP3, POLE, POLE2, POLE3,
POLE4, POLG, POLG-DT, POLG2, POLH, POLI, POLK, POLL, POLM, POLN, POLR1A, POLR1B, POLR1C, POLR1E, POLR1F, POLR1G, POLR1H, POLR1HASP, POLR2B, POLR2C, POLR2D, POLR2E, POLR2F, POLR2F-AS1, POLR2G,
POLR2H, POLR2I, POLR2J, POLR2J3-UPK3BL2, POLR2J4, POLR2K, POLR2L, POLR2M, POLR3B, POLR3C, POLR3D, POLR3E, POLR3F, POLR3G, POLR3GL, POLR3H, POLR3K, POLRMT, POM121, POM121C, POM121L2, POMGNT1, POMP, POMT1, POMT2,
POMZP3, PON2, PON3, POP1, POP4, POP5, POP7, POPDC3, POR, PORCN, PORCN-DT, POT1, POTEF, POU2AF1, POU2AF3, POU2F1, POU2F2, POU2F3, POU3F1, POU3F2, POU3F3, POU4F2, POU4F3, POU5F1, POU6F1,
POU6F2, POU6F2-AS1, PP12613, PPA1, PPA2, PPARA, PPARD, PPARG, PPARGC1A, PPARGC1B, PPAT, PPCDC, PPCS, PPDPF, PPEF1, PPFIA1, PPFIA1P1, PPFIA2, PPFIA3, PPFIA4, PPFIBP1, PPFIBP2, PPHLN1, PPIA, PPIB,
PPIC, PPID, PPIE, PPIF, PPIG, PPIH, PPIL3, PPIL4, PPIL6, PPIP5K2, PPL, PPM1A, PPM1B, PPM1D, PPM1E, PPM1F, PPM1G, PPM1H, PPM1J, PPM1K, PPM1K-DT, PPM1L, PPM1M, PPM1N, PPME1,
PPP1CA, PPP1CB, PPP1CC, PPP1R10, PPP1R11, PPP1R12A, PPP1R12B, PPP1R12C, PPP1R13B, PPP1R13B-DT, PPP1R13L, PPP1R14A, PPP1R14B, PPP1R14B-AS1, PPP1R14C, PPP1R15A, PPP1R15B, PPP1R16A, PPP1R16B, PPP1R18, PPP1R1AP1, PPP1R1B, PPP1R1C, PPP1R2, PPP1R21,
PPP1R26, PPP1R26-AS1, PPP1R35, PPP1R35-AS1, PPP1R36, PPP1R37, PPP1R3B, PPP1R3C, PPP1R3D, PPP1R3E, PPP1R3F, PPP1R3G, PPP1R42, PPP1R7, PPP1R8, PPP1R9A, PPP1R9B, PPP2CA, PPP2CB, PPP2R1A, PPP2R1B, PPP2R2A, PPP2R2C, PPP2R2D, PPP2R3A,
PPP2R3B, PPP2R3C, PPP2R5A, PPP2R5B, PPP2R5C, PPP2R5E, PPP3CA, PPP3CA-DT, PPP3CB, PPP3CB-AS1, PPP3CC, PPP3R1, PPP3R2, PPP4C, PPP4R1, PPP4R2, PPP4R3A, PPP4R3B, PPP4R3B-DT, PPP4R4, PPP5C, PPP5D1P, PPP6R1, PPP6R2, PPRC1,
PPT1, PPT2, PPTC7, PPWD1, PPY, PQBP1, PRADC1, PRAF2, PRAG1, PRAMENP, PRANCR, PRAP1, PRC1, PRCC, PRCD, PRCP, PRDM1, PRDM10, PRDM10-DT, PRDM11, PRDM15, PRDM16, PRDM16-DT, PRDM2, PRDM4,
PRDM5, PRDM6, PRDM6-AS1, PRDM8, PRDM9, PRDX1, PRDX2, PRDX3, PRDX4, PRDX5, PRDX6, PREB, PRECSIT, PRELID1, PRELID2, PRELID3A, PRELID3B, PRELP, PREP, PREP-AS1, PREPL, PREX1, PRF1, PRICKLE1, PRICKLE2,
PRICKLE2-AS3, PRICKLE2-DT, PRICKLE3, PRICKLE4, PRIM1, PRIM2, PRIMA1, PRIMPOL, PRKAA1, PRKAA2, PRKAB1, PRKAB1-AS1, PRKAB2, PRKACA, PRKACB, PRKAG1, PRKAG2, PRKAR1A, PRKAR1B, PRKAR2A, PRKAR2A-AS1, PRKAR2B, PRKCA, PRKCB, PRKCD,
PRKCE, PRKCG, PRKCH, PRKCI, PRKCQ, PRKCQ-AS1, PRKCSH, PRKCZ, PRKCZ-DT, PRKD1, PRKD2, PRKD3, PRKD3-DT, PRKDC, PRKG1, PRKG1-AS1, PRKG2, PRKN, PRKRA, PRKRIP1, PRM3, PRMT1, PRMT2, PRMT2IP, PRMT3,
PRMT5, PRMT5-DT, PRMT6, PRMT7, PRMT9, PRND, PRNP, PRO1804, PROC, PROCA1, PROCR, PRODH2, PRODHLP, PROK1, PROKR1, PROM1, PROP1, PRORP, PRORSD1P, PROS1, PROSER1, PROSER2, PROSER2-AS1, PROSER3, PROX1,
PROX1-AS1, PROX2, PROZ, PRP4K, PRPF18, PRPF3, PRPF38A, PRPF38B, PRPF39, PRPF39-DT, PRPF4, PRPF40A, PRPF40B, PRPF6, PRPF8, PRPH, PRPS1, PRPS2, PRPSAP1, PRPSAP2, PRR11, PRR12, PRR13, PRR14, PRR14L,
PRR15, PRR16, PRR18, PRR19, PRR27, PRR29, PRR3, PRR35, PRR36, PRR4, PRR5, PRR5-ARHGAP8, PRR5L, PRR7, PRRC1, PRRC2A, PRRC2B, PRRC2C, PRRG2, PRRG3, PRRG4, PRRT1, PRRT1B, PRRT2, PRRT3,
PRRT3-AS1, PRRT4, PRRX1, PRRX2, PRRX2-AS1, PRSS12, PRSS16, PRSS21, PRSS22, PRSS23, PRSS27, PRSS29P, PRSS3, PRSS30P, PRSS35, PRSS36, PRSS48, PRSS56, PRSS8, PRTFDC1, PRTG, PRTN3, PRUNE1, PRUNE2, PRX,
PRXL2A, PRXL2B, PRXL2C, PSAP, PSAPL1, PSAT1, PSCA, PSD, PSD2, PSD2-AS1, PSD3, PSD4, PSEN1, PSEN2, PSENEN, PSG2, PSG4, PSG5, PSG6, PSIP1, PSKH1, PSMA1, PSMA2, PSMA3, PSMA3-AS1,
PSMA4, PSMA5, PSMA6, PSMA7, PSMB1, PSMB10, PSMB2, PSMB3, PSMB4, PSMB5, PSMB6, PSMB7, PSMB8, PSMB9, PSMC1P3, PSMC2, PSMC2P1, PSMC3, PSMC3IP, PSMC4, PSMC5, PSMC6, PSMD1, PSMD11, PSMD12,
PSMD13, PSMD14, PSMD14-DT, PSMD2, PSMD3, PSMD4, PSMD5, PSMD6, PSMD7, PSMD7-DT, PSMD8, PSMD9, PSME1, PSME2, PSME3, PSME3IP1, PSME4, PSMF1, PSMG1, PSMG2, PSMG3, PSMG3-AS1, PSMG4, PSPH, PSPN,
PSRC1, PSTK, PSTPIP1, PTAFR, PTAR1, PTBP1, PTBP2, PTBP3, PTCD1, PTCD2, PTCD3, PTCH1, PTCH2, PTCHD1, PTCHD4, PTCSC2, PTDSS1, PTDSS2, PTEN, PTENP1, PTER, PTGDR2, PTGDS, PTGER2, PTGER3,
PTGER4, PTGES, PTGES2, PTGES2-DT, PTGES3, PTGES3L, PTGES3L-AARSD1, PTGFR, PTGFRN, PTGIR, PTGIS, PTGR1, PTGR2, PTGR3, PTGS1, PTGS2, PTH1R, PTH2, PTH2R, PTHLH, PTK2, PTK2B, PTK6, PTK7, PTMA,
PTMS, PTN, PTOV1, PTOV1-AS1, PTP4A1, PTP4A2, PTP4A3, PTPA, PTPMT1, PTPN1, PTPN11, PTPN12, PTPN13, PTPN14, PTPN18, PTPN2, PTPN21, PTPN23, PTPN23-DT, PTPN3, PTPN4, PTPN5, PTPN6, PTPN7, PTPN9,
PTPRA, PTPRB, PTPRD, PTPRD-AS1, PTPRD-DT, PTPRE, PTPRF, PTPRG, PTPRG-AS1, PTPRH, PTPRJ, PTPRK, PTPRN, PTPRN2, PTPRO, PTPRS, PTPRT, PTPRU, PTPRZ1, PTRH1, PTRH2, PTRHD1, PTS, PTTG1, PTTG1IP,
PTX3, PTX4, PUF60, PUM1, PUM2, PUM3, PURA, PURB, PURG, PURPL, PUS1, PUS10, PUS3, PUS7, PUS7L, PUSL1, PVALB, PVR, PVRIG, PVT1, PWP1, PWP2, PWWP2A, PWWP2B, PWWP3A,
PWWP3B, PXDC1, PXK, PXMP2, PXMP4, PXN, PXN-AS1, PXT1, PXYLP1, PYCARD, PYCR1, PYCR2, PYCR3, PYDC1, PYGB, PYGL, PYGM, PYGO1, PYGO2, PYM1, PYROXD1, PYROXD2, PYURF, PYY, PYY2,
PZP, QARS1, QDPR, QKI, QPCT, QPCTL, QPRT, QRFPR, QRICH1, QSER1, QSOX1, QSOX2, QTGAL, QTMAN, QTRT1, QTRT2, R3HCC1, R3HCC1L, R3HDM1, R3HDM2, R3HDM2-DT, R3HDM4, R3HDML, R3HDML-AS1, RAB10,
RAB11A, RAB11B, RAB11B-AS1, RAB11FIP1, RAB11FIP2, RAB11FIP3, RAB11FIP4, RAB11FIP5, RAB12, RAB13, RAB14, RAB15, RAB17, RAB17-DT, RAB18, RAB1A, RAB1B, RAB20, RAB21, RAB22A, RAB23, RAB24, RAB25, RAB26, RAB27A,
RAB27B, RAB28, RAB2A, RAB2B, RAB30, RAB30-DT, RAB31, RAB32, RAB33B, RAB33B-AS1, RAB35, RAB35-AS1, RAB36, RAB37, RAB39A, RAB3A, RAB3B, RAB3C, RAB3D, RAB3GAP1, RAB3GAP2, RAB3IL1, RAB3IP, RAB3IP-DT, RAB40B,
RAB40C, RAB42, RAB43, RAB4A, RAB4A-AS1, RAB4B, RAB5A, RAB5B, RAB5C, RAB5IF, RAB6A, RAB7A, RAB7B, RAB8A, RAB8B, RAB9A, RAB9B, RABAC1, RABEP1, RABEP2, RABEPK, RABGAP1, RABGAP1L, RABGAP1L-DT, RABGEF1,
RABGGTA, RABL2B, RABL3, RABL6, RAC1, RAC1P8, RAC2, RAC3, RACK1, RAD1, RAD17, RAD18, RAD21, RAD21-AS1, RAD21L1, RAD23A, RAD23B, RAD50, RAD51, RAD51-AS1, RAD51AP1, RAD51AP2, RAD51B, RAD51D, RAD52,
RAD54B, RAD54L, RAD9A, RAD9B, RADIL, RADX, RAE1, RAET1E, RAET1E-AS1, RAET1G, RAET1K, RAET1L, RAET1M, RAF1, RAG1, RAI1, RAI14, RAI2, RALA, RALB, RALBP1, RALGAPA2, RALGAPB, RALGDS, RALGPS1,
RALGPS2, RALY, RALYL, RAMP2, RAMP2-AS1, RAMP3, RAN, RANBP1, RANBP10, RANBP17, RANBP2, RANBP3, RANBP3-DT, RANBP6, RANBP9, RANGAP1, RANGRF, RAP1A, RAP1B, RAP1GAP, RAP1GAP2, RAP1GDS1, RAP2A, RAP2B, RAP2C,
RAP2C-AS1, RAPGEF1, RAPGEF3, RAPGEF4, RAPGEF4-AS1, RAPGEF5, RAPGEF6, RAPGEFL1, RAPH1, RARA, RARA-AS1, RARB, RARG, RARRES1, RARRES2, RARS1, RARS2, RASA1, RASA2, RASA2-IT1, RASA3, RASA4, RASAL1, RASAL2, RASAL2-AS1,
RASAL3, RASD1, RASD2, RASEF, RASGEF1A, RASGEF1B, RASGEF1C, RASGRF1, RASGRF2, RASGRP2, RASGRP3, RASGRP4, RASIP1, RASL10A, RASL10B, RASL11A, RASL11B, RASL12, RASSF1, RASSF1-AS1, RASSF10, RASSF2, RASSF3, RASSF3-AS1, RASSF4,
RASSF5, RASSF6, RASSF7, RASSF8-AS1, RASSF9, RAVER2, RAX, RB1, RB1-DT, RB1CC1, RBAK, RBAK-RBAKDN, RBBP4, RBBP5, RBBP6, RBBP7, RBBP8, RBBP9, RBCK1, RBFA, RBFOX1, RBFOX2, RBFOX3, RBIS, RBKS,
RBL1, RBL2, RBM10, RBM11, RBM11P1, RBM12, RBM12B, RBM12B-DT, RBM14, RBM14-RBM4, RBM15, RBM15B, RBM17, RBM18, RBM19, RBM20, RBM22, RBM23, RBM24, RBM25, RBM26, RBM27, RBM27-POU4F3, RBM28, RBM3,
RBM33, RBM33-DT, RBM34, RBM38, RBM39, RBM4, RBM42, RBM45, RBM47, RBM48, RBM4B, RBM5, RBM6, RBM7, RBM8A, RBMS1, RBMS2, RBMS3, RBMS3-AS3, RBMX2, RBMXL1, RBP1, RBP2, RBP4, RBP5,
RBP7, RBPJ, RBPJL, RBPMS, RBPMS-AS1, RBPMS2, RBSN, RBX1, RC3H1, RC3H1-DT, RC3H2, RCAN1, RCAN2, RCAN2-DT, RCAN3, RCBTB1, RCBTB2, RCC1, RCC1L, RCC2, RCC2P4, RCCD1, RCE1, RCHY1, RCL1,
RCN1, RCN2, RCN3, RCOR1, RCOR2, RCOR3, RCSD1, RCVRN, RD3, RDH10, RDH10-AS1, RDH11, RDH13, RDH14, RDH5, RDH8, RDM1, RDM1P5, RDUR, RDX, REC8, RECK, RECQL, RECQL4, RECQL5,
REEP2, REEP3, REEP4, REEP5, REEP6, REG3A, REG3G, REL, REL-DT, RELA, RELB, RELCH, RELL1, RELL2, RELN, RELT, REM1, REM2, REN, RENBP, REPIN1, REPIN1-AS1, REPS1, REPS2, RER1,
RERE, RERG, RESF1, RESP18, REST, RET, RETREG1, RETREG1-AS1, RETREG2, RETREG3, RETSAT, REV1, REV3L, REX1BD, REXO1, REXO2, REXO4, REXO5, RFC1, RFC2, RFC5, RFESD, RFFL, RFK, RFNG,
RFPL1, RFPL2, RFT1, RFTN1, RFWD3, RFX1, RFX2, RFX3, RFX4, RFX5, RFX5-AS1, RFX6, RFX7, RFXANK, RFXAP, RGCC, RGL1, RGL2, RGL3, RGMA, RGMB, RGMB-AS1, RGN, RGP1, RGS10,
RGS11, RGS12, RGS14, RGS17, RGS2, RGS20, RGS3, RGS5, RGS7, RGS7BP, RGS8, RGS9, RGS9BP, RGSL1, RHBDD1, RHBDD2, RHBDD3, RHBDF1, RHBDF2, RHBDL1, RHBDL2, RHBDL3, RHBG, RHCE, RHCG,
RHEB, RHEBL1, RHNO1, RHOA, RHOB, RHOBTB1, RHOBTB2, RHOBTB3, RHOC, RHOD, RHOF, RHOG, RHOH, RHOJ, RHOQ, RHOT1, RHOT2, RHOU, RHOV, RHPN1, RHPN1-AS1, RHPN2, RIBC1, RIBC2, RIC1,
RIC3, RIC3-DT, RIC8A, RIC8B, RICTOR, RIDA, RIF1, RIGI, RIIAD1, RILP, RILPL1, RILPL2, RIMKLA, RIMKLB, RIMOC1, RIMS2, RIMS3, RIMS4, RIN1, RIN2, RIN3, RING1, RINL, RIOK1, RIOK2,
RIOK3, RIOX1, RIOX2, RIPK1, RIPK2, RIPK4, RIPOR1, RIPOR3, RIPOR3-AS1, RIPPLY2, RIT1, RITA1, RLBP1, RLF, RLIG1, RLIM, RLIMP1, RLN2, RMC1, RMDN1, RMDN2, RMDN3, RMI1, RMI2, RMND1,
RMND5A, RMND5B, RMP24, RMP64, RMRP, RN7SKP110, RN7SKP114, RN7SKP152, RN7SKP160, RN7SKP175, RN7SKP276, RN7SKP288, RN7SKP38, RN7SKP64, RN7SKP9, RN7SKP92, RN7SL1, RN7SL108P, RN7SL127P, RN7SL150P, RN7SL155P, RN7SL2, RN7SL211P, RN7SL259P, RN7SL263P,
RN7SL304P, RN7SL346P, RN7SL371P, RN7SL391P, RN7SL405P, RN7SL408P, RN7SL426P, RN7SL446P, RN7SL451P, RN7SL468P, RN7SL478P, RN7SL484P, RN7SL494P, RN7SL502P, RN7SL513P, RN7SL51P, RN7SL521P, RN7SL525P, RN7SL555P, RN7SL585P, RN7SL58P, RN7SL614P, RN7SL646P, RN7SL653P, RN7SL657P,
RN7SL684P, RN7SL688P, RN7SL68P, RN7SL714P, RN7SL737P, RN7SL741P, RN7SL74P, RN7SL756P, RN7SL774P, RN7SL788P, RN7SL78P, RN7SL800P, RN7SL831P, RN7SL832P, RN7SL850P, RNA5S11, RNA5S13, RNA5S17, RNA5SP146, RNA5SP155, RNA5SP18, RNA5SP19, RNA5SP190, RNA5SP192, RNA5SP194,
RNA5SP206, RNA5SP207, RNA5SP21, RNA5SP238, RNA5SP242, RNA5SP243, RNA5SP280, RNA5SP283, RNA5SP327, RNA5SP350, RNA5SP387, RNA5SP452, RNA5SP463, RNA5SP486, RNA5SP490, RNA5SP492, RNA5SP531, RNA5SP60, RNA5SP89, RNASE1, RNASE11, RNASE11-AS1, RNASE12, RNASE4, RNASE9,
RNASEH1, RNASEH1-DT, RNASEH2A, RNASEH2B, RNASEH2C, RNASEK, RNASEK-C17orf49, RNASET2, RND1, RND2, RND3, RNF10, RNF103, RNF103-CHMP3, RNF11, RNF111, RNF114, RNF115, RNF121, RNF122, RNF123, RNF125, RNF126, RNF128, RNF13,
RNF130, RNF138, RNF139, RNF139-DT, RNF14, RNF141, RNF144A, RNF144B, RNF145, RNF146, RNF148, RNF149, RNF150, RNF152, RNF157, RNF157-AS1, RNF166, RNF167, RNF168, RNF169, RNF170, RNF175, RNF181, RNF182, RNF183,
RNF185, RNF187, RNF19A, RNF19B, RNF2, RNF20, RNF207, RNF208, RNF212, RNF213, RNF213-AS1, RNF214, RNF215, RNF216, RNF216P1, RNF217, RNF217-AS1, RNF220, RNF222, RNF225, RNF227, RNF24, RNF26, RNF31, RNF32,
RNF32-DT, RNF34, RNF38, RNF39, RNF4, RNF40, RNF41, RNF43, RNF44, RNF5, RNF6, RNF7, RNF8, RNFT1, RNFT1-DT, RNFT2, RNGTT, RNH1, RNLS, RNMT, RNPC3, RNPC3-DT, RNPEP, RNPEPL1, RNPS1,
RNU1-1, RNU1-125P, RNU1-30P, RNU1-32P, RNU1-38P, RNU1-49P, RNU1-56P, RNU1-6P, RNU1-93P, RNU11, RNU12, RNU2-17P, RNU2-23P, RNU2-28P, RNU2-4P, RNU2-58P, RNU2-63P, RNU2-64P, RNU2-69P, RNU2-72P, RNU4-1, RNU4-2, RNU4-41P, RNU4-52P, RNU4-68P,
RNU4ATAC, RNU4ATAC11P, RNU5A-1, RNU5B-1, RNU5B-4P, RNU5D-1, RNU5E-1, RNU5E-4P, RNU5E-6P, RNU5F-7P, RNU5F-8P, RNU6-1, RNU6-1025P, RNU6-103P, RNU6-1043P, RNU6-1059P, RNU6-1068P, RNU6-1148P, RNU6-1160P, RNU6-1161P, RNU6-1196P, RNU6-1211P, RNU6-1228P, RNU6-1231P, RNU6-1251P,
RNU6-1252P, RNU6-1273P, RNU6-1276P, RNU6-140P, RNU6-142P, RNU6-158P, RNU6-175P, RNU6-176P, RNU6-180P, RNU6-2, RNU6-270P, RNU6-285P, RNU6-288P, RNU6-299P, RNU6-304P, RNU6-312P, RNU6-323P, RNU6-338P, RNU6-370P, RNU6-390P, RNU6-392P, RNU6-425P, RNU6-42P, RNU6-430P, RNU6-470P,
RNU6-502P, RNU6-545P, RNU6-554P, RNU6-563P, RNU6-576P, RNU6-586P, RNU6-592P, RNU6-599P, RNU6-609P, RNU6-612P, RNU6-615P, RNU6-639P, RNU6-645P, RNU6-653P, RNU6-7, RNU6-715P, RNU6-728P, RNU6-745P, RNU6-750P, RNU6-752P, RNU6-780P, RNU6-819P, RNU6-821P, RNU6-826P, RNU6-87P,
RNU6-880P, RNU6-886P, RNU6-9, RNU6-919P, RNU6-92P, RNU6-947P, RNU6-94P, RNU6-951P, RNU6-960P, RNU6-970P, RNU6-992P, RNU6-993P, RNU6ATAC, RNU7-1, RNU7-103P, RNU7-124P, RNU7-160P, RNU7-27P, RNU7-57P, RNU7-61P, RNU7-6P, RNU7-84P, RNU7-95P, RNVU1-1, RNVU1-14,
RNVU1-15, RNVU1-19, RNVU1-2, RNVU1-21, RNVU1-22, RNVU1-23, RNVU1-28, RNVU1-2A, RNVU1-3, RNVU1-31, RNVU1-4, RNY1, RNY1P11, RNY3, RNY3P16, RNY4P10, RO60, ROBO1, ROBO2, ROBO3, ROBO4, ROCK1, ROCK1P1, ROCK2, ROGDI,
ROM1, ROMO1, ROPN1, ROPN1L, ROR1, ROR1-AS1, ROR2, RORA, RORA-AS1, RORB, RORC, ROSSALIND, RP2, RP9, RP9P, RPA1, RPA2, RPA3, RPAP1, RPAP2, RPAP3, RPE, RPE65, RPF2, RPGR,
RPGRIP1, RPGRIP1L, RPH3A, RPH3AL, RPIA, RPL10, RPL10A, RPL10P15, RPL10P9, RPL11, RPL12, RPL12P3, RPL13, RPL13A, RPL13AP3, RPL13P10, RPL13P5, RPL14, RPL15, RPL17, RPL17-C18orf32, RPL17P20, RPL17P34, RPL17P4, RPL18,
RPL18A, RPL18P10, RPL18P11, RPL19, RPL21, RPL21P107, RPL21P119, RPL21P122, RPL21P13, RPL21P18, RPL21P2, RPL21P43, RPL21P67, RPL22, RPL22L1, RPL23, RPL23A, RPL23AP12, RPL23AP20, RPL23AP21, RPL23AP28, RPL23AP5, RPL23AP50, RPL23AP74, RPL23AP79,
RPL23AP8, RPL23AP82, RPL24, RPL26, RPL26L1, RPL26L1-AS1, RPL26P29, RPL26P8, RPL27, RPL27A, RPL28, RPL29, RPL29P34, RPL3, RPL30, RPL31, RPL31P29, RPL31P36, RPL31P57, RPL31P6, RPL32, RPL32P27, RPL34, RPL34-DT, RPL34P24,
RPL35, RPL35A, RPL36, RPL36A, RPL36A-HNRNPH2, RPL36AL, RPL36AP27, RPL36P7, RPL37, RPL37A, RPL37A-DT, RPL37AP3, RPL37P25, RPL38, RPL39, RPL39L, RPL3L, RPL4, RPL41, RPL4P6, RPL5, RPL5P16, RPL6, RPL6P23, RPL6P26,
RPL7, RPL7A, RPL7AP3, RPL7AP8, RPL7L1, RPL7L1P2, RPL7P17, RPL7P3, RPL8, RPL9, RPL9P14, RPL9P24, RPLP0, RPLP0P2, RPLP2, RPN1, RPN2, RPP14, RPP21, RPP25, RPP25L, RPP30, RPP38, RPP38-DT, RPP40,
RPPH1, RPRD1A, RPRD1B, RPRD2, RPRML, RPS10, RPS10-NUDT3, RPS10P6, RPS11, RPS12, RPS13, RPS14, RPS15, RPS15A, RPS15AP16, RPS15AP19, RPS15AP32, RPS16, RPS17, RPS18, RPS18P11, RPS19, RPS19BP1, RPS2, RPS20,
RPS20P28, RPS21, RPS21-DT, RPS24, RPS25, RPS26, RPS27A, RPS27AP4, RPS27AP9, RPS27L, RPS27P22, RPS27P30, RPS28, RPS29, RPS3, RPS3A, RPS3AP28, RPS3AP54, RPS4X, RPS6, RPS6KA1, RPS6KA2, RPS6KA3, RPS6KA4, RPS6KA5,
RPS6KB1, RPS6KB2, RPS6KC1, RPS6KL1, RPS7, RPS7P3, RPS8, RPS9, RPSA, RPSAP1, RPSAP31, RPSAP54, RPTOR, RPUSD1, RPUSD2, RPUSD3, RPUSD4, RRAD, RRAGA, RRAGB, RRAGC, RRAGC-DT, RRAGD, RRAS, RRAS2,
RRBP1, RREB1, RRM1, RRM2, RRM2B, RRN3, RRP1, RRP12, RRP15, RRP1B, RRP36, RRP7A, RRP7BP, RRP8, RRP9, RRS1, RRS1-DT, RSAD1, RSAD2, RSBN1, RSBN1L, RSF1, RSL1D1, RSL24D1, RSPH1,
RSPH1-DT, RSPH14, RSPH3, RSPH4A, RSPO1, RSPO3, RSRC1, RSRC2, RSRP1, RSU1, RTBDN, RTBDN-AS1, RTCA, RTEL1, RTEL1-TNFRSF6B, RTF1, RTF2, RTKN, RTKN2, RTL10, RTL6, RTL8A, RTL8B, RTL8C, RTN1,
RTN2, RTN3, RTN4, RTN4R, RTN4RL1, RTN4RL2, RTP3, RTRAF, RTTN, RUBCN, RUBCNL, RUFY1, RUFY2, RUFY3, RUFY4, RUMY1, RUMY2, RUMY4, RUNDC3A, RUNDC3B, RUNX1T1, RUNX2, RUNX3, RUSC1, RUSC1-AS1,
RUSC2, RUSF1, RUSF1-DT, RUVBL1, RUVBL2, RWDD1, RWDD2A, RWDD3, RWDD3-DT, RWDD4, RXFP1, RXFP4, RXRA, RXRB, RXYLT1, RYK, RYR1, RYR2, RYR3, RYR3-DT, S100A1, S100A10, S100A11, S100A13, S100A14,
S100A16, S100A2, S100A4, S100A7, S100A9, S100B, S100P, S100PBP, S1PR1, S1PR2, S1PR4, SAAL1, SAC3D1, SACK1B, SACK1C, SACK1D, SACK1E, SACK1F, SACK1G, SACK1H, SACM1L, SACS, SAE1, SAFB, SAFB2,
SAG, SALL1, SALL2, SALL4, SAMD10, SAMD11, SAMD13, SAMD14, SAMD15, SAMD3, SAMD4A, SAMD4B, SAMD5, SAMD8, SAMHD1, SAMM50, SAMMSON, SAMTOR, SANBR, SAP130, SAP18, SAP30, SAP30-DT, SAP30BP, SAP30BP-AS1,
SAP30L, SAP30L-AS1, SAPCD1, SAPCD2, SAR1A, SAR1B, SARAF, SARDH, SARM1, SARNP, SARS1, SARS2, SASH1, SASS6, SAT1, SAT1-DT, SAT2, SATB1, SATB2, SATB2-AS1, SAV1, SAXO1, SAXO2, SAXO3, SAXO4,
SAXO5, SAXO6, SAYSD1, SBDSP1, SBF1, SBF2, SBF2-AS1, SBK1, SBK2, SBNO1, SBNO1-AS1, SBNO2, SBSN, SBSPON, SC5D, SCAANT1, SCAF1, SCAF11, SCAF8, SCAI, SCAMP1, SCAMP1-AS1, SCAMP2, SCAMP3, SCAMP4,
SCAMP5, SCAND1, SCAND3, SCAND3-AS1, SCAP, SCAPER, SCARA3, SCARB1, SCARB2, SCARF1, SCARF2, SCARNA13, SCARNA2, SCARNA21, SCARNA5, SCART1, SCAT1, SCAT2, SCCPDH, SCD, SCD5, SCEL, SCFD1, SCFD2, SCG3,
SCGB1D1, SCGB1D2, SCGB2B2, SCGB3A1, SCGN, SCIN, SCIRT, SCLT1, SCLY, SCMH1, SCMH1-DT, SCML1, SCN10A, SCN1B, SCN3B, SCN4A, SCN4B, SCN5A, SCN7A, SCN8A, SCN9A, SCNN1A, SCNN1B, SCNN1D, SCNN1G,
SCO1, SCO2, SCOC, SCP2, SCPEP1, SCRIB, SCRN2, SCRN3, SCRT1, SCTR, SCTR-AS1, SCUBE1, SCUBE1-AS1, SCUBE3, SCYL1, SCYL2, SCYL2P1, SCYL3, SDAD1, SDAD1-AS1, SDAD1P1, SDC1, SDC2, SDC3, SDC4,
SDCBP, SDCBP2, SDCBP2-AS1, SDCCAG8, SDE2, SDF2, SDF2L1, SDF4, SDHA, SDHAF1, SDHAF2, SDHAF3, SDHAF4, SDHAP1, SDHAP2, SDHAP3, SDHAP4, SDHB, SDHC, SDHD, SDK1, SDK1-AS1, SDR16C5, SDR39U1, SDS,
SDSL, SEC11A, SEC11C, SEC13, SEC14L1, SEC14L2, SEC14L3, SEC14L4, SEC14L5, SEC16A, SEC1P, SEC22A, SEC22B, SEC22C, SEC23A, SEC23A-AS1, SEC23B, SEC23IP, SEC24A, SEC24B, SEC24B-AS1, SEC24C, SEC24D, SEC31A, SEC31B,
SEC61A1, SEC61A2, SEC61B, SEC61G, SEC61G-DT, SEC62, SEC63, SECISBP2, SECISBP2L, SECTM1, SEH1L, SEL1L, SEL1L2, SEL1L3, SELENBP1, SELENOF, SELENOH, SELENOI, SELENOK, SELENOM, SELENON, SELENOO, SELENOOLP, SELENOP, SELENOS,
SELENOV, SELENOW, SELL, SELPLG, SEM1, SEMA3A, SEMA3B, SEMA3C, SEMA3D, SEMA3E, SEMA3F, SEMA3G, SEMA4A, SEMA4B, SEMA4C, SEMA4D, SEMA4F, SEMA4G, SEMA5B, SEMA6A, SEMA6B, SEMA6C, SEMA6D, SEMA7A, SENP1,
SENP2, SENP3, SENP5, SENP6, SENP7, SENP8, SEPHS1, SEPHS2, SEPSECS, SEPTIN1, SEPTIN10, SEPTIN11, SEPTIN2, SEPTIN3, SEPTIN4, SEPTIN5, SEPTIN6, SEPTIN7, SEPTIN7-DT, SEPTIN7P13, SEPTIN7P2, SEPTIN8, SEPTIN9, SEPTIN9-DT, SERAC1,
SERBP1, SERF2, SERGEF, SERHL, SERHL2, SERINC1, SERINC2, SERINC3, SERINC4, SERINC5, SERP1, SERP2, SERPINA10, SERPINA11, SERPINA12, SERPINA3, SERPINA5, SERPINA6, SERPINB1, SERPINB5, SERPINB6, SERPINB8, SERPINB9, SERPIND1, SERPINE1,
SERPINE2, SERPINF1, SERPINF2, SERPING1, SERPINH1, SERPINI1, SERTAD1, SERTAD2, SERTAD3, SERTAD3-AS1, SERTAD4, SERTM1, SESN1, SESN2, SESN3, SESTD1, SET, SETBP1, SETBP1-DT, SETD1A, SETD1B, SETD2, SETD3, SETD4, SETD5,
SETD6, SETD9, SETDB1, SETDB2, SETMAR, SETX, SEZ6, SEZ6L, SEZ6L2, SF1, SF3A1, SF3A2, SF3A3, SF3B1, SF3B2, SF3B3, SF3B4, SF3B5, SF3B6, SFI1, SFMBT1, SFN, SFPQ, SFR1, SFRP1,
SFRP2, SFRP4, SFRP5, SFSWAP, SFT2D1, SFT2D2, SFT2D3, SFTA2, SFTA3, SFTPB, SFTPC, SFTPD, SFXN1, SFXN2, SFXN3, SFXN4, SFXN5, SGCA, SGCE, SGCZ, SGF29, SGK1, SGK3, SGMS1, SGMS2,
SGO1, SGO2, SGPL1, SGPP1, SGPP2, SGSH, SGSM1, SGSM2, SGSM3, SGTA, SGTB, SH2B1, SH2B2, SH2B3, SH2D2A, SH2D3A, SH2D3C, SH2D4A, SH2D5, SH2D6, SH2D7, SH3BGR, SH3BGRL, SH3BGRL2, SH3BGRL3,
SH3BP1, SH3BP2, SH3BP4, SH3BP5, SH3BP5L, SH3D19, SH3GL1, SH3GL2, SH3GLB1, SH3GLB2, SH3KBP1, SH3PXD2A, SH3PXD2A-AS1, SH3PXD2B, SH3RF1, SH3RF2, SH3TC1, SH3TC2, SH3TC2-DT, SH3YL1, SHANK1, SHANK2, SHARPIN, SHB, SHBG,
SHC1, SHC2, SHC3, SHC4, SHCBP1, SHCBP1L, SHD, SHF, SHFL, SHH, SHISA2, SHISA4, SHISA5, SHISA7, SHISA8, SHISA9, SHISAL1, SHISAL2B, SHKBP1, SHLD1, SHLD2, SHLD3, SHMT1, SHMT2, SHOC2,
SHOX2, SHPK, SHPRH, SHQ1, SHROOM1, SHROOM3, SHROOM4, SHTN1, SIAE, SIAH1, SIAH2, SIDT1, SIDT2, SIGIRR, SIGLEC10, SIGLEC11, SIGLEC12, SIGLEC14, SIGLEC15, SIGLEC16, SIGLEC5, SIGLEC6, SIGLEC7, SIGMAR1, SIK2,
SIKE1, SIL1, SIM1, SIM2, SIMC1, SIN3A, SIN3B, SINHCAF, SIPA1, SIPA1L1, SIPA1L3, SIRAL1, SIRAL2, SIRLNT, SIRPA, SIRPG, SIRT1, SIRT2, SIRT3, SIRT5, SIRT6, SIRT7, SIT1, SIVA1, SIX1,
SIX2, SIX3, SIX3-AS1, SIX4, SIX5, SKA1, SKA3, SKAP1, SKAP2, SKI, SKIC2, SKIC3, SKIC8, SKIDA1, SKIL, SKOR1, SKP1, SKP2, SLA, SLAIN1, SLAIN2, SLBP, SLC10A4, SLC11A1, SLC11A2,
SLC12A1, SLC12A2, SLC12A2-DT, SLC12A3, SLC12A4, SLC12A5, SLC12A5-AS1, SLC12A6, SLC12A7, SLC12A8, SLC12A9, SLC12A9-AS1, SLC13A2, SLC13A3, SLC13A5, SLC15A1, SLC15A2, SLC15A3, SLC15A4, SLC16A1, SLC16A10, SLC16A11, SLC16A12, SLC16A13, SLC16A3,
SLC16A4, SLC16A5, SLC16A6, SLC16A7, SLC16A8, SLC16A9, SLC17A3, SLC17A5, SLC17A7, SLC17A9, SLC18A2, SLC18B1, SLC19A1, SLC19A2, SLC19A3, SLC1A2, SLC1A3, SLC1A4, SLC1A5, SLC1A7, SLC20A1, SLC20A2, SLC22A10, SLC22A11, SLC22A14,
SLC22A15, SLC22A17, SLC22A2, SLC22A20P, SLC22A23, SLC22A31, SLC22A4, SLC22A5, SLC22A6, SLC22A7, SLC23A1, SLC23A2, SLC24A1, SLC24A3, SLC24A4, SLC25A1, SLC25A10, SLC25A11, SLC25A12, SLC25A13, SLC25A14, SLC25A15, SLC25A16, SLC25A17, SLC25A19,
SLC25A20, SLC25A22, SLC25A23, SLC25A24, SLC25A25, SLC25A26, SLC25A27, SLC25A28, SLC25A29, SLC25A3, SLC25A30, SLC25A32, SLC25A33, SLC25A34, SLC25A35, SLC25A36, SLC25A37, SLC25A39, SLC25A3P1, SLC25A4, SLC25A40, SLC25A42, SLC25A43, SLC25A44, SLC25A45,
SLC25A46, SLC25A48, SLC25A5, SLC25A5-AS1, SLC25A51, SLC25A51P4, SLC25A52, SLC25A6, SLC26A1, SLC26A10P, SLC26A11, SLC26A2, SLC26A5, SLC26A6, SLC26A8, SLC26A9, SLC27A1, SLC27A2, SLC27A3, SLC27A4, SLC27A5, SLC27A6, SLC28A1, SLC28A2-AS1, SLC28A3,
SLC29A1, SLC29A2, SLC29A3, SLC29A4, SLC29A4P1, SLC2A1, SLC2A1-DT, SLC2A10, SLC2A11, SLC2A13, SLC2A14, SLC2A4, SLC2A4RG, SLC2A5, SLC2A6, SLC2A8, SLC2A9, SLC30A1, SLC30A10, SLC30A2, SLC30A3, SLC30A4, SLC30A5, SLC30A6, SLC30A6-DT,
SLC30A7, SLC30A9, SLC31A1, SLC31A2, SLC32A1, SLC33A1, SLC33A2, SLC34A3, SLC35A1, SLC35A3, SLC35A4, SLC35A5, SLC35B1, SLC35B2, SLC35B4, SLC35C1, SLC35D1, SLC35D2, SLC35D3, SLC35D4, SLC35E1, SLC35E2B, SLC35E3, SLC35E4, SLC35F1,
SLC35F2, SLC35F3, SLC35F5, SLC35F6, SLC35G1, SLC35G2, SLC35G4, SLC35G5, SLC35H1, SLC36A1, SLC36A2, SLC36A3, SLC36A4, SLC37A1, SLC37A2, SLC37A3, SLC37A4, SLC38A1, SLC38A10, SLC38A11, SLC38A12, SLC38A2, SLC38A2-AS1, SLC38A3, SLC38A4,
SLC38A4-AS1, SLC38A5, SLC38A6, SLC38A7, SLC38A8, SLC38A9, SLC39A1, SLC39A10, SLC39A11, SLC39A13, SLC39A14, SLC39A2, SLC39A3, SLC39A4, SLC39A5, SLC39A6, SLC39A7, SLC39A8, SLC39A9, SLC3A2, SLC40A1, SLC41A1, SLC41A2, SLC41A3, SLC41A3-AS1,
SLC43A1, SLC43A2, SLC44A1, SLC44A2, SLC44A3, SLC44A3-AS1, SLC44A4, SLC45A1, SLC45A3, SLC45A4, SLC46A1, SLC46A3, SLC47A1P1, SLC47A2, SLC48A1, SLC49A3, SLC49A4, SLC4A1, SLC4A11, SLC4A1AP, SLC4A2, SLC4A3, SLC4A4, SLC4A5, SLC4A7,
SLC4A8, SLC4A8-AS1, SLC50A1, SLC51A, SLC51B, SLC52A1, SLC52A2, SLC52A3, SLC5A1, SLC5A11, SLC5A2, SLC5A3, SLC5A4-AS1, SLC5A5, SLC5A6, SLC5A7, SLC5A9, SLC60A1, SLC60A2, SLC60A2-DT, SLC61A1, SLC66A1, SLC66A1LP, SLC66A2, SLC66A3,
SLC67A1, SLC67A1-AS, SLC67A2, SLC68A1, SLC6A1, SLC6A11, SLC6A12, SLC6A13, SLC6A15, SLC6A2, SLC6A20, SLC6A3, SLC6A4, SLC6A5, SLC6A6, SLC6A8, SLC71A1, SLC71A2, SLC71A3P, SLC75A1, SLC7A1, SLC7A11, SLC7A2, SLC7A2-IT1, SLC7A4
